Organism: Mus musculus
Source: Alliance of Genome Resources curated wild-type expression
Aspect: anatomical structure
Further genes annotated only to more specific terms: 1006

Genes expressed here (9):
- Cdh5 (cadherin 5): (TS21, RNA in situ) PMID:30225906
- Hoxa5 (homeobox A5): (TS20, RNA in situ) PMID:10030592
- Hoxd9 (homeobox D9): (TS20, RNA in situ) PMID:23913823
- Hoxd11 (homeobox D11): (TS20, RNA in situ) PMID:22708793; (TS23, RNA in situ) PMID:34010606
- Myod1 (myogenic differentiation 1): (TS23, RNA in situ) PMID:30225906; (TS22, RNA in situ) PMID:30225906
- Hoxd12 (homeobox D12): (TS20, RNA in situ) PMID:22708793
- Hoxd10 (homeobox D10): (TS20, RNA in situ) PMID:23913823
- Hoxc11 (homeobox C11): (TS23, RNA in situ) PMID:34010606
- Hoxa11 (homeobox A11): (TS23, RNA in situ) PMID:34010606; (TS21, knock-in reporter) PMID:34010606; 7 more

Structure: zeugopod
Identifier: EMAPA:37034
Parent terms: is a limb segment
Child terms with annotated genes: forearm (381); lower leg (914)
